Organism: Caenorhabditis elegans
Source: Alliance of Genome Resources disease annotations
Evidence codes: IEA electronic annotation

Associated genes (5):
- pho-8 (intestinal acid PHOsphatase): implicated via orthology, IEA based on ACP4 (Hsa)
- pho-9 (intestinal acid PHOsphatase): implicated via orthology, IEA based on ACP4 (Hsa)
- pho-6 (Lysosomal acid phosphatase): implicated via orthology, IEA based on ACP4 (Hsa)
- pho-5 (Putative acid phosphatase 5): implicated via orthology, IEA based on ACP4 (Hsa)
- pho-7 (Lysosomal acid phosphatase): implicated via orthology, IEA based on ACP4 (Hsa)

Disease: amelogenesis imperfecta type 1J
An amelogenesis imperfecta that has material basis in homozygous mutation in the ACPT on chromosome 19q13.
Identifier: DOID:0080953
Synonyms: ACP4-RELATED CONDITION; AI1J; Amelogenesis Imperfecta Type IJ
Parent terms: is a autosomal recessive disease; is a amelogenesis imperfecta
